Organism: Rattus norvegicus
Source: Alliance of Genome Resources disease annotations
Evidence codes: IEA electronic annotation

Associated genes (2):
- Il3 (interleukin 3): marker via orthology, IEA based on IL3 (Hsa)
- Stat4 (signal transducer and activator of transcription 4): implicated via orthology, IEA based on STAT4 (Hsa)

Disease: genital herpes
A herpes simplex that results in infection located in genital system, or located in rectum, has material basis in Human herpesvirus 1 (Simplexvirus humanalpha1) or 2 (Simplexvirus humanalpha2), which is transmitted by sexual contact. The infection has symptom sores, has symptom fever, and has symptom swollen glands.
Identifier: DOID:8704
Synonyms: genital herpes simplex; herpes genitalia; herpes genitalis; Herpes Simplex Virus Genital Infection; venereal herpes; virus-genital herpes
Parent terms: is a herpes simplex; is a Viral Sexually Transmitted Diseases
